Organism: Aspergillus nidulans FGSC A4
Source: Gene Ontology annotations
Aspect: biological process
Evidence codes: IBA biological aspect of ancestor

Genes annotated directly (1):
- ANIA_07164 (UbiD family decarboxylase): involved in, IBA

GO term: cinnamic acid catabolic process
The chemical reactions and pathways resulting in the breakdown of cinnamic acid, 3-phenyl-2-propenoic acid.
Identifier: GO:0046281
Synonyms: cinnamic acid breakdown; cinnamic acid catabolism; cinnamic acid degradation; cinnamylic acid catabolic process; cinnamylic acid catabolism; phenylacrylic acid catabolic process
Parent terms: is a cinnamic acid metabolic process; is a phenylpropanoid catabolic process; is a monocarboxylic acid catabolic process; is a olefinic compound catabolic process
